# normal transcription during cellular response to heat

Organism: Schizosaccharomyces pombe
Source: PomBase single-locus phenotype annotations

A cellular process phenotype observed in the vegetative growth phase of the life cycle in which transcription occurs to a normal (i.e. indistinguishable from wild type) extent during a cellular response to heat. All genes, or a specific subset of genes, may be measured.

Genes whose perturbation gives this phenotype (1):
- cut14 (condensin complex SMC subunit Smc2): cut14+ (wild_type, Knockdown, quantitative PCR) PMID:31615333; cut14+ (wild_type, Knockdown, transcript expression level) PMID:31615333

Identifier: FYPO:0005740
Synonyms: normal global transcription during vegetative growth in response to heat stress; normal transcription during cellular response to heat during vegetative growth; normal transcription during cellular response to heat stress
Parent terms: is a normal transcription during vegetative growth
